REXO4 (Homo sapiens): relations recorded in curated interaction databases

REXO4 interacts with ABT1 (BioGRID) [PMID 33961781]; ADARB1 (BioGRID) [PMID 33961781]; ANOS1 (BioGRID) [PMID 33961781]; APEX1 (BioGRID) [PMID 28986522, 34079125]; ARL4D (BioGRID) [PMID 35844135]; AURKAIP1 (IntAct/BioGRID) [PMID 29568061]; BAZ1B (BioGRID) [PMID 24981860, 33961781]; BIRC3 (BioGRID) [PMID 30948266]; BUB3 (BioGRID) [PMID 34133714]; C7orf50 (BioGRID) [PMID 33961781]; C8orf33 (BioGRID) [PMID 33961781]; CANX (IntAct/BioGRID) [PMID 29568061]; CASC3 (BioGRID) [PMID 33961781]; CBX3 (BioGRID) [PMID 34079125]; CCDC106 (BioGRID) [PMID 33961781]; CCDC137 (BioGRID) [PMID 33961781]; CCDC140 (BioGRID) [PMID 33961781]; CCDC86 (BioGRID) [PMID 33961781]; CEBPZ (BioGRID) [PMID 33961781]; CENPA (BioGRID) [PMID 34079125]; CENPN (BioGRID) [PMID 33961781]; CENPQ (BioGRID) [PMID 33961781]; CHD3 (BioGRID) [PMID 28977666]; CHD4 (BioGRID) [PMID 28977666]; CLTCL1 (BioGRID) [PMID 33961781].
REXO4 interacts with CMSS1 (BioGRID) [PMID 33961781]; DDRGK1 (BioGRID) [PMID 32807901]; DDX18 (BioGRID) [PMID 24981860]; DDX21 (BioGRID) [PMID 33961781]; DDX23 (BioGRID) [PMID 34079125]; DDX24 (BioGRID) [PMID 24981860, 33961781]; DDX27 (BioGRID) [PMID 33961781]; DDX51 (BioGRID) [PMID 33961781]; DGCR8 (IntAct/BioGRID) [PMID 28514442, 33961781]; DHX30 (BioGRID) [PMID 33961781]; DKC1 (BioGRID) [PMID 33961781]; DNM2 (IntAct) [PMID 32814053]; DOT1L (BioGRID) [PMID 35850772]; EBNA1BP2 (BioGRID) [PMID 33961781]; ESR1 (IntAct/BioGRID/HPRD) [PMID 10908561, 31527615]; ESR2 (BioGRID/HPRD) [PMID 10908561, 29509190]; ETV3 (IntAct/BioGRID) [PMID 35140242]; FBL (IntAct/BioGRID) [PMID 29568061, 34079125]; FGF8 (IntAct/BioGRID) [PMID 28514442]; FGFBP1 (BioGRID) [PMID 33961781]; FGFR3 (IntAct/BioGRID) [PMID 35384245]; FOXA1 (BioGRID) [PMID 27926873]; FTSJ3 (BioGRID) [PMID 33961781]; GLE1 (BioGRID) [PMID 33961781]; GNL2 (BioGRID) [PMID 24981860, 33961781].
REXO4 interacts with GRSF1 (BioGRID) [PMID 33961781]; GTPBP4 (BioGRID) [PMID 33961781]; H1-1 (BioGRID) [PMID 33961781]; H1-2 (BioGRID) [PMID 33961781]; H1-3 (BioGRID) [PMID 24981860, 33961781]; H1-4 (IntAct/BioGRID) [PMID 28514442, 33961781]; H1-5 (BioGRID) [PMID 33961781]; H1-6 (BioGRID) [PMID 33961781]; H1-7 (BioGRID) [PMID 33961781]; H2AB2 (BioGRID) [PMID 33961781]; H2AB3 (BioGRID) [PMID 33961781]; H2AX (BioGRID) [PMID 33961781]; H2BC10 (BioGRID) [PMID 34079125]; H2BC4 (BioGRID) [PMID 34079125]; H2BC5 (BioGRID) [PMID 24981860]; H2BC6 (BioGRID) [PMID 34079125]; H2BC7 (BioGRID) [PMID 34079125]; H2BC8 (BioGRID) [PMID 34079125]; H3-3A (BioGRID) [PMID 36089195]; H3-3B (BioGRID) [PMID 36089195]; H3C1 (BioGRID) [PMID 34079125, 36089195]; H3C10 (BioGRID) [PMID 34079125, 36089195]; H3C11 (BioGRID) [PMID 34079125, 36089195]; H3C12 (BioGRID) [PMID 34079125, 36089195]; H3C2 (BioGRID) [PMID 34079125, 36089195].
REXO4 interacts with H3C3 (BioGRID) [PMID 34079125, 36089195]; H3C4 (BioGRID) [PMID 34079125, 36089195]; H3C6 (BioGRID) [PMID 34079125, 36089195]; H3C7 (BioGRID) [PMID 34079125, 36089195]; H3C8 (BioGRID) [PMID 34079125, 36089195]; HADHB (BioGRID) [PMID 24981860]; HDLBP (BioGRID) [PMID 36244648]; HNF4A (BIND) [PMID 14988562]; HNRNPU (IntAct/BioGRID) [PMID 26496610]; HP1BP3 (BioGRID) [PMID 33961781]; HSF2BP (IntAct/BioGRID) [PMID 32296183]; HTT (IntAct) [PMID 32814053]; IFI16 (BioGRID) [PMID 25693804]; ILF3 (BioGRID) [PMID 33961781]; IMP4 (BioGRID) [PMID 33961781]; IPO5 (BioGRID) [PMID 33961781, 35271311]; KIFC1 (BioGRID) [PMID 24981860]; KLF12 (IntAct/BioGRID) [PMID 35140242]; KNOP1 (BioGRID) [PMID 33961781]; KRI1 (BioGRID) [PMID 33961781]; KRR1 (BioGRID) [PMID 24981860, 33961781]; LARP1 (BioGRID) [PMID 33961781]; LARP1B (BioGRID) [PMID 33961781]; LARP7 (BioGRID) [PMID 33961781]; LHX1 (IntAct/BioGRID) [PMID 35140242].
REXO4 interacts with LHX2 (IntAct/BioGRID) [PMID 35140242]; LIN28A (BioGRID) [PMID 33961781]; LIN28B (BioGRID) [PMID 33961781]; LLPH (BioGRID) [PMID 33961781]; LMNA (BioGRID) [PMID 34079125]; LYAR (BioGRID) [PMID 33961781]; LYN (BioGRID) [PMID 34079125]; MACROH2A2 (IntAct/BioGRID) [PMID 28514442, 33961781]; MAGEB10 (BioGRID) [PMID 33961781]; MAGEB2 (BioGRID) [PMID 33961781]; MDM2 (BioGRID) [PMID 33961781]; MEN1 (BioGRID) [PMID 35850772]; MNDA (IntAct/BioGRID) [PMID 25665578]; MOV10 (BioGRID) [PMID 22658674, 33961781]; MPHOSPH10 (BioGRID) [PMID 33961781]; MRPL32 (BioGRID) [PMID 33961781]; MRPS10 (BioGRID) [PMID 24981860]; MRPS14 (BioGRID) [PMID 24981860]; MRPS24 (BioGRID) [PMID 33961781]; MRPS25 (BioGRID) [PMID 24981860]; MRPS31 (BioGRID) [PMID 33961781]; MRPS7 (BioGRID) [PMID 24981860]; MTERF4 (BioGRID) [PMID 33961781]; MYBBP1A (BioGRID) [PMID 33961781]; MYC (BioGRID) [PMID 29467282, 35013218, 36424410].
REXO4 interacts with MYCN (BioGRID) [PMID 35013218]; NEIL1 (BioGRID) [PMID 33961781]; NHLH1 (IntAct/BioGRID) [PMID 35140242]; NIFK (BioGRID) [PMID 33961781, 34079125]; NIP7 (BioGRID) [PMID 33961781]; NLE1 (BioGRID) [PMID 37689310]; NMNAT1 (BioGRID) [PMID 33961781]; NOC3L (BioGRID) [PMID 24981860, 33961781]; NOP2 (BioGRID) [PMID 33961781]; NOP56 (BioGRID) [PMID 34079125]; NOS3 (IntAct) [PMID 32814053]; NPM1 (IntAct/BioGRID) [PMID 26186194, 28514442, 33961781, 35271311]; NPM3 (BioGRID) [PMID 33961781]; NSA2 (BioGRID) [PMID 33961781]; NSD2 (BioGRID) [PMID 33961781]; NSUN4 (BioGRID) [PMID 33961781]; NUP43 (BioGRID) [PMID 37689310]; NXF1 (BioGRID) [PMID 22658674]; OASL (BioGRID) [PMID 33961781]; OCRL (IntAct) [PMID 25107275]; OGT (BioGRID) [PMID 32994395]; PARP1 (BioGRID) [PMID 34079125]; PAX6 (IntAct/BioGRID) [PMID 35140242]; PDGFRB (IntAct/BioGRID) [PMID 35384245]; POLR1G (BioGRID) [PMID 34079125].
REXO4 interacts with POP1 (BioGRID) [PMID 33961781]; PPAN (IntAct/BioGRID) [PMID 24981860, 28514442, 33961781]; PRDM10 (BioGRID) [PMID 33961781]; PRKRA (BioGRID) [PMID 33961781]; PRR11 (IntAct/BioGRID) [PMID 26186194, 28514442, 33961781]; PUM3 (BioGRID) [PMID 26344197, 33961781]; PURA (BioGRID) [PMID 33961781]; PURG (BioGRID) [PMID 33961781]; RAB11A (IntAct/BioGRID) [PMID 29568061]; RAB9A (IntAct/BioGRID) [PMID 29568061]; RAF1 (BioGRID) [PMID 36244648]; RANBP9 (BioGRID) [PMID 35833506]; RARA (BioGRID) [PMID 26186194, 28514442, 33961781, 35271311]; RBM19 (BioGRID) [PMID 33961781]; RBM28 (BioGRID) [PMID 24981860, 33961781]; RBM34 (IntAct/BioGRID) [PMID 28514442, 33961781]; RBM4 (IntAct/BioGRID) [PMID 28514442, 33961781]; RBM4B (BioGRID) [PMID 33961781]; RC3H1 (BioGRID) [PMID 30209976]; RC3H2 (BioGRID) [PMID 30209976]; REPIN1 (BioGRID) [PMID 24981860]; RIOK1 (BioGRID) [PMID 21081503]; RNF123 (BioGRID) [PMID 29676528]; RNF4 (BioGRID) [PMID 33961781]; RPF2 (BioGRID) [PMID 33961781].
REXO4 interacts with RPL10A (BioGRID) [PMID 33961781]; RPL13 (BioGRID) [PMID 33961781]; RPL13A (BioGRID) [PMID 33961781]; RPL14 (IntAct/BioGRID) [PMID 26186194, 28514442, 33961781]; RPL15 (BioGRID) [PMID 33961781]; RPL17 (BioGRID) [PMID 33961781]; RPL18 (IntAct/BioGRID) [PMID 28514442, 33961781]; RPL18A (IntAct/BioGRID) [PMID 28514442, 33961781]; RPL19 (BioGRID) [PMID 33961781]; RPL26 (BioGRID) [PMID 33961781]; RPL26L1 (BioGRID) [PMID 33961781]; RPL28 (BioGRID) [PMID 33961781]; RPL3 (BioGRID) [PMID 33961781]; RPL30 (IntAct/BioGRID) [PMID 28514442, 33961781]; RPL31 (BioGRID) [PMID 34079125]; RPL32 (BioGRID) [PMID 33961781]; RPL35 (BioGRID) [PMID 24981860]; RPL36 (BioGRID) [PMID 33961781]; RPL36AL (BioGRID) [PMID 33961781]; RPL37A (IntAct/BioGRID) [PMID 28514442, 33961781]; RPL4 (BioGRID) [PMID 33961781]; RPL7A (BioGRID) [PMID 24981860, 33961781]; RPL7L1 (BioGRID) [PMID 24981860, 33961781]; RPL8 (IntAct/BioGRID) [PMID 26186194, 28514442, 33961781]; RPLP0 (BioGRID) [PMID 33961781].
REXO4 interacts with RPS10 (BioGRID) [PMID 33961781]; RPS14 (IntAct/BioGRID) [PMID 28514442, 33961781]; RPS15 (BioGRID) [PMID 33961781]; RPS19 (BioGRID) [PMID 33961781]; RPS24 (BioGRID) [PMID 34079125]; RPS3A (BioGRID) [PMID 33961781]; RPS6 (IntAct/BioGRID) [PMID 29568061, 33961781, 34079125]; RPS8 (BioGRID) [PMID 33961781]; RRP12 (BioGRID) [PMID 24981860]; RRP1B (BioGRID) [PMID 24981860]; RRP8 (IntAct/BioGRID) [PMID 28514442, 33961781]; RRP9 (BioGRID) [PMID 33961781]; RRS1 (BioGRID) [PMID 33961781]; RSL1D1 (BioGRID) [PMID 33961781]; SET (IntAct/BioGRID) [PMID 24981860]; SF3B1 (BioGRID) [PMID 33961781]; SF3B2 (BioGRID) [PMID 33961781]; SIRT7 (BioGRID) [PMID 22586326]; SMARCA5 (BioGRID) [PMID 24981860]; SNIP1 (BioGRID) [PMID 30404004]; SNRNP40 (BioGRID) [PMID 37689310]; SOX2 (IntAct/BioGRID) [PMID 35140242]; SRP14 (BioGRID) [PMID 24981860, 33961781]; SRPK2 (IntAct/BioGRID) [PMID 32707033, 33961781]; SRPK3 (BioGRID) [PMID 33961781].
REXO4 interacts with SRSF1 (BioGRID) [PMID 33961781]; SRSF4 (BioGRID) [PMID 33961781]; SRSF5 (BioGRID) [PMID 33961781]; SRSF6 (BioGRID) [PMID 33961781]; STAU1 (BioGRID) [PMID 30948266, 33961781, 36232890]; STAU2 (BioGRID) [PMID 33961781]; SURF6 (BioGRID) [PMID 33961781]; TFAM (BioGRID) [PMID 24981860]; TRIM67 (BioGRID) [PMID 36215168]; TSPYL1 (BioGRID) [PMID 24981860]; TTF1 (BioGRID) [PMID 33961781]; UBC (BioGRID) [PMID 16196087]; URB2 (BioGRID) [PMID 33961781]; UTP23 (BioGRID) [PMID 33961781]; WDR46 (BioGRID) [PMID 24981860, 28514442, 33961781]; XRCC6 (BioGRID) [PMID 30585729]; YBX1 (BioGRID) [PMID 33961781]; YBX2 (BioGRID) [PMID 33961781]; ZBTB24 (BioGRID) [PMID 24981860, 33961781]; ZBTB47 (BioGRID) [PMID 33961781]; ZC3H10 (BioGRID) [PMID 33961781]; ZC3H18 (BioGRID) [PMID 29298432]; ZC3H3 (BioGRID) [PMID 26186194]; ZC3H8 (BioGRID) [PMID 33961781]; ZCCHC3 (BioGRID) [PMID 33961781].
REXO4 interacts with ZCCHC9 (BioGRID) [PMID 33961781]; ZCRB1 (BioGRID) [PMID 33961781]; ZFP62 (BioGRID) [PMID 33961781]; ZNF189 (BioGRID) [PMID 33961781]; ZNF2 (IntAct/BioGRID) [PMID 28514442]; ZNF22 (BioGRID) [PMID 33961781]; ZNF330 (BioGRID) [PMID 34079125]; ZNF346 (BioGRID) [PMID 33961781]; ZNF354A (BioGRID) [PMID 33961781]; ZNF467 (BioGRID) [PMID 33961781]; ZNF48 (BioGRID) [PMID 33961781]; ZNF483 (BioGRID) [PMID 33961781]; ZNF512 (IntAct/BioGRID) [PMID 24981860, 28514442, 33961781]; ZNF574 (BioGRID) [PMID 33961781]; ZNF646 (BioGRID) [PMID 33961781]; ZNF668 (BioGRID) [PMID 33961781]; ZNF692 (IntAct/BioGRID) [PMID 28514442, 33961781]; ZNF7 (BioGRID) [PMID 33961781]; ZNF768 (BioGRID) [PMID 33961781]; ZRANB1 (BioGRID) [PMID 35944360].